Organism: Homo sapiens
Source: Enrichr library Orphanet Augmented 2021
Set type: genes associated with a disease
Resource: http://www.orphadata.org/

Genes (101):
- AADAT (aminoadipate aminotransferase)
- ADGRL2 (adhesion G protein-coupled receptor L2)
- ANK2 (ankyrin 2)
- ANTXR1 (ANTXR cell adhesion molecule 1)
- ARHGEF25 (Rho guanine nucleotide exchange factor 25)
- B4GAT1 (beta-1,4-glucuronyltransferase 1)
- BCHE (butyrylcholinesterase)
- CACNA2D1 (calcium voltage-gated channel auxiliary subunit alpha2delta 1)
- CALD1 (caldesmon 1)
- CAP2 (cyclase associated actin cytoskeleton regulatory protein 2)
- CDH2 (cadherin 2)
- CNN3 (calponin 3)
- CNTFR (ciliary neurotrophic factor receptor)
- COL4A2 (collagen type IV alpha 2 chain)
- COL5A2 (collagen type V alpha 2 chain)
- CPE (carboxypeptidase E)
- CRMP1 (collapsin response mediator protein 1)
- CSRNP3 (cysteine and serine rich nuclear protein 3)
- DDAH1 (dimethylarginine dimethylaminohydrolase 1)
- DPYSL3 (dihydropyrimidinase like 3)
- DZIP1 (DAZ interacting zinc finger protein 1)
- EDNRB (endothelin receptor type B)
- EFNB3 (ephrin B3)
- ELOVL2 (ELOVL fatty acid elongase 2)
- ENAH (ENAH actin regulator)
- EPHA3 (EPH receptor A3)
- ETV1 (ETS variant transcription factor 1)
- FAM13C (family with sequence similarity 13 member C)
- FBXL7 (F-box and leucine rich repeat protein 7)
- FERMT2 (FERM domain containing kindlin 2)
- FHOD3 (formin homology 2 domain containing 3)
- FIGN (fidgetin, microtubule severing factor)
- FKBP10 (FKBP prolyl isomerase 10)
- FLRT3 (fibronectin leucine rich transmembrane protein 3)
- FNDC4 (fibronectin type III domain containing 4)
- GLRB (glycine receptor beta)
- GPC6 (glypican 6)
- GPR37 (G protein-coupled receptor 37)
- GPRASP2 (G protein-coupled receptor associated sorting protein 2)
- GPRC5B (G protein-coupled receptor class C group 5 member B)
- GSTA4 (glutathione S-transferase alpha 4)
- GUCY1A2 (guanylate cyclase 1 soluble subunit alpha 2)
- HSPA12A (heat shock protein family A (Hsp70) member 12A)
- KCNJ8 (potassium inwardly rectifying channel subfamily J member 8)
- KCNT2 (potassium sodium-activated channel subfamily T member 2)
- KHDRBS3 (KH RNA binding domain containing, signal transduction associated 3)
- KIRREL1 (kirre like nephrin family adhesion molecule 1)
- LIFR (LIF receptor subunit alpha)
- LRCH2 (leucine rich repeats and calponin homology domain containing 2)
- LRIG3 (leucine rich repeats and immunoglobulin like domains 3)
- LRP4 (LDL receptor related protein 4)
- LRP6 (LDL receptor related protein 6)
- MAGI1 (membrane associated guanylate kinase, WW and PDZ domain containing 1)
- MAP1B (microtubule associated protein 1B)
- MAP2 (microtubule associated protein 2)
- MID1 (midline 1)
- MMP16 (matrix metallopeptidase 16)
- MPDZ (multiple PDZ domain crumbs cell polarity complex component)
- MYH10 (myosin heavy chain 10)
- NCKAP1 (NCK associated protein 1)
- NES (nestin)
- NLGN1 (neuroligin 1)
- NR2F1 (nuclear receptor subfamily 2 group F member 1)
- PABPC5 (poly(A) binding protein cytoplasmic 5)
- PCDH17 (protocadherin 17)
- PCDH18 (protocadherin 18)
- PCDHB10 (protocadherin beta 10)
- PCDHB12 (protocadherin beta 12)
- PCDHB15 (protocadherin beta 15)
- PCDHB5 (protocadherin beta 5)
- PCDHB7 (protocadherin beta 7)
- PCDHGC3 (protocadherin gamma subfamily C, 3)
- PDZRN3 (PDZ domain containing ring finger 3)
- PFN2 (profilin 2)
- PLS3 (plastin 3)
- PRKD1 (protein kinase D1)
- PTN (pleiotrophin)
- PTPN21 (protein tyrosine phosphatase non-receptor type 21)
- PTPRD (protein tyrosine phosphatase receptor type D)
- PTPRG (protein tyrosine phosphatase receptor type G)
- RBFOX2 (RNA binding fox-1 homolog 2)
- ROBO1 (roundabout guidance receptor 1)
- SEMA6D (semaphorin 6D)
- SFRP1 (secreted frizzled related protein 1)
- SGCB (sarcoglycan beta)
- SGCE (sarcoglycan epsilon)
- SLITRK3 (SLIT and NTRK like family member 3)
- SMARCA1 (SNF2 related chromatin remodeling ATPase 1)
- SMO (smoothened, frizzled class receptor)
- TCAF1 (TRPM8 channel associated factor 1)
- TEAD1 (TEA domain transcription factor 1)
- TENM3 (teneurin transmembrane protein 3)
- TMEFF2 (transmembrane protein with EGF like and two follistatin like domains 2)
- TMEM100 (transmembrane protein 100)
- TMEM47 (transmembrane protein 47)
- TMEM74 (transmembrane protein 74)
- TRAM1L1 (translocation associated membrane protein 1 like 1)
- TSPAN11 (tetraspanin 11)
- TSPAN12 (tetraspanin 12)
- TUSC3 (tumor suppressor candidate 3)
- ZFHX4 (zinc finger homeobox 4)

Set: Butyrylcholinesterase deficiency ORPHA:132
